chondrodysplasia with platyspondyly, distinctive brachydactyly, hydrocephaly, and microphthalmia
Caenorhabditis elegans, Alliance of Genome Resources disease annotations

A syndrome characterized by chondrodysplasia associated with other features including intrauterine growth retardation, hydrocephaly, macrocephaly, frontal bossing, microphthalmia, small low-set ears, and short flat nose that has material basis in heterozygous mutation in the HDAC6 gene on chromosome Xp11.23.

Identifier: DOID:0112106
Synonyms: X-linked dominant chondrodysplasia, Chassaing-Lacombe type; X-linked dominant chondrodysplasia-hydrocephaly-microphthalmia syndrome
Parent terms: is a brachydactyly; is a X-linked chondrodysplasia punctata 2; is a microphthalmia; is a hydrocephalus
Evidence codes: IEA electronic annotation

Associated genes (1):
- hda-6 (Histone deacetylase 6;UBP-type domain-containing protein;histone deacetylase): implicated via orthology, IEA based on HDAC6 (Hsa)
